Gene set: UDP-N-acetylglucosamine biosynthetic process (GO:0006048)
Species: Caenorhabditis elegans
Database: WormEnrichr library GO Biological Process AutoRIF Predicted zscore
Set type: genes predicted for the term from their co-expression with genes already linked to it

Genes (200):
abi-1 acly-2 acs-13 acs-19 acs-4 bath-40 C01F1.6 C06A1.4 C14B1.7 C17H12.2 C27D9.1 C50E3.5 car-1 cbd-1 cdc-48.1 ced-3 cept-2 cey-2 cey-3 cgh-1 chs-1 clk-2 cpar-1 cpb-1 cpb-3
cpg-1 cpg-2 cpg-3 cpn-1 cul-3 cye-1 cyld-1 cyp-31A2 cyp-31A3 cyp-31A5 D1044.6 dab-1 dagl-2 daz-1 deps-1 dgtr-1 dna-2 dpf-5 dro-1 duo-1 efa-6 egg-1 egg-2 egg-3 egg-4
egg-6 elli-1 F26F2.7 F31F6.1 F31F6.2 F31F6.3 F41H10.3 F43D2.2 F44E7.4 F45F2.10 F54D11.3 F54E12.2 F55A11.7 F56C9.6 gfat-1 gfat-2 gla-3 gld-1 gld-4 gldi-2 gldi-5 glh-2 gln-5 glp-1 gtbp-1
gyg-2 H05L14.2 hpo-40 hrde-1 hxk-1 ife-3 ima-1 ima-2 inpp-4B K04C1.5 K09D9.12 K11H3.4 K11H3.8 K12D12.5 kars-1 kca-1 lin-41 lotr-1 maph-1.2 marc-3 memi-1 memi-2 memi-3 mex-1 mex-5
mip-1 mip-2 mre-11 mrp-4 mrp-7 msh-6 nefr-1 nemp-1 nos-1 npp-14 npp-9 ntl-2.2 oma-2 oops-1 par-3 parp-1 perm-1 pgap-1 pipp-4P plk-2 plk-3 pod-1 ppm-1.A ptc-1 ptr-2
puf-10 puf-11 puf-3 puf-5 puf-8 pup-2 pygl-1 R04D3.3 R06C7.2 R07B7.2 R10H10.7 R119.1 rad-54.L rev-3 rga-3 rme-2 rmh-1 rml-1 rnp-8 rpn-1 rskn-1 scav-2 sel-5 sep-1 spe-39
sqv-1 sqv-2 sqv-4 sqv-5 T01C3.3 T04A8.7 T05H10.1 T07C4.3 T09F3.2 T19B4.5 T21B10.3 T23B12.6 T24D1.3 tbcd-1 tcc-1 tdc-1 uba-1 ubxn-3 ubxn-6 usip-1 usp-4 vacl-14 vha-7 vps-35 W06B4.1
wago-1 wago-4 wdr-5.3 wee-1.3 wrn-1 xnd-1 xrep-4 Y102A5C.5 Y41D4B.4 Y48G1BL.5 Y53C12A.11 Y54G11A.1 Y56A3A.16 Y57A10A.31 Y59A8B.21 Y65A5A.2 Y75B12B.1 zim-3 zipt-7.1 ZK637.6 ZK688.5 ztf-20 zwl-1 zyg-11 zyg-9
